# plasmalogen synthase activity

Organism: Canis lupus familiaris
Source: Gene Ontology annotations
Aspect: molecular function
Evidence codes: IEA electronic annotation

Catalysis of the reaction: 1-O-(1Z-alkenyl)-sn-glycero-3-phosphocholine + an acyl-CoA = 1-O-(1Z-alkenyl)-2-acyl-sn-glycero-3-phosphocholine + CoA.

Genes annotated directly (1):
- LPCAT2 (lysophosphatidylcholine acyltransferase 2): enables, IEA

Identifier: GO:0047159
Parent terms: is a acyltransferase activity, transferring groups other than amino-acyl groups
